Organism: Mus musculus
Source: Enrichr library MGI Mammalian Phenotype 2017
Set type: genes associated with a phenotype

Genes (18):
- Smad1 (SMAD family member 1)
- Lias (lipoic acid synthetase)
- Ldb1 (LIM domain binding 1)
- Gdf3 (growth differentiation factor 3)
- Tcf7l1 (transcription factor 7 like 1 (T cell specific, HMG box))
- Smad2 (SMAD family member 2)
- Cnbp (cellular nucleic acid binding protein)
- Dkk1 (dickkopf WNT signaling pathway inhibitor 1)
- Smad4 (SMAD family member 4)
- Flrt3 (fibronectin leucine rich transmembrane protein 3)
- Apc (APC, WNT signaling pathway regulator)
- Hhex (hematopoietically expressed homeobox)
- Nodal (nodal growth differentiation factor)
- Plpp3 (phospholipid phosphatase 3)
- Foxa2 (forkhead box A2)
- Cripto (cripto, EGF-CFC family member)
- Kmt2b (lysine (K)-specific methyltransferase 2B)
- Zic2 (zinc finger protein of the cerebellum 2)

Gene list: MP:0012157 rostral body truncation
